primary ciliary dyskinesia 18
Homo sapiens, Alliance of Genome Resources disease annotations

A primary ciliary dyskinesia that is characterized by autosomal recessive inheritance with outer and inner dynein arm defect, early infantile onset of recurrent sinopulmonary infections, male infertility, and variable occurence of situs inversus and has material basis in homozygous mutation in the HEATR2 gene on chromosome 7p22.

Identifier: DOID:0110604
Synonyms: CILD18; DNAAF5-RELATED CONDITION; primary ciliary dyskinesia 18 with or without situs inversus
Parent terms: is a primary ciliary dyskinesia
Evidence codes: IAGP association of genotype and phenotype; IEA electronic annotation

Associated genes (1):
- DNAAF5 (dynein axonemal assembly factor 5): implicated via orthology, IEA based on Dnaaf5 (Dme), Dnaaf5 (Mmu) | implicated, IAGP
